Organism: Mus musculus
Source: Alliance of Genome Resources disease annotations
Evidence codes: IEA electronic annotation

Associated genes (1):
- Pcyt1a (phosphate cytidylyltransferase 1, choline, alpha isoform): implicated via orthology, IEA based on PCYT1A (Hsa)

Disease: spondylometaphyseal dysplasia with cone-rod dystrophy
A spondylometaphyseal dysplasia characterized by postnatal growth deficiency, profound short stature, rhizomelia with bowing of the lower extremities, platyspondyly with anterior vertebral protrusions, progressive metaphyseal irregularity and cupping with shortened tubular bones, and early-onset progressive visual impairment associated with a pigmentary maculopathy and electroretinographic evidence of cone-rod dysfunction that has material basis in homozygous or compound heterozygous mutation in the PCYT1A gene on chromosome 3q29.
Identifier: DOID:0112300
Synonyms: SMD-CRD; SMDCRD; spondylometaphyseal dysplasia-cone-rod dystrophy syndrome
Parent terms: is a autosomal recessive disease; is a spondylometaphyseal dysplasia; is a retinitis pigmentosa
